Organism: Schizosaccharomyces pombe
Source: PomBase single-locus phenotype annotations

Genes whose perturbation gives this phenotype (1):
- din1 (RNA NAD-cap (NAD-forming) hydrolase/RNA pyrophosphohydrolase Din1): din1-E199A,D201A (amino_acid_mutation, Not assayed or wild type, Enzyme assay data) PMID:19194460

Phenotype: abolished mRNA 5'-diphosphatase activity
A molecular function phenotype in which mRNA 5'-diphosphatase activity is absent.
Identifier: FYPO:0003664
Synonyms: RNA pyrophosphohydrolase activity abolished
Parent terms: is a abolished catalytic activity; is a abnormal RNA pyrophosphohydrolase activity
